GO term: p53 binding
Organism: Danio rerio
Source: Gene Ontology annotations
Aspect: molecular function
Evidence codes: IBA biological aspect of ancestor; IEA electronic annotation; ISS sequence or structural similarity
Binding to one of the p53 family of proteins.
Identifier: GO:0002039
Parent terms: is a protein binding

Genes annotated directly (5):
- brd4 (bromodomain containing 4): enables, ISS
- ppp1r13ba (protein phosphatase 1, regulatory subunit 13Ba): enables, IEA; IBA
- ppp1r13bb (protein phosphatase 1, regulatory subunit 13Bb): enables, IEA; IBA
- taf3 (TAF3 RNA polymerase II, TATA box binding protein (TBP)-associated facto): enables, IBA
- tp53bp2b (tumor protein p53 binding protein, 2b): enables, IEA; IBA

Genes annotated directly: enables, IEA (4):
ehmt2, ehmt1b, chd8, ehmt1a
